# RAB5IF (RAB5 interacting factor)

Organism: Homo sapiens
Source: LncTarD

Positively regulated targets (2):
- CTNNB1 (catenin beta 1): Hepatocellular carcinoma, interact with protein, cell proliferation(+);colony formation(+);apoptosis process(-); PMID 31717443
- MYC (MYC proto-oncogene, bHLH transcription factor): Hepatocellular carcinoma, interact with protein, cell proliferation(+);colony formation(+);apoptosis process(-); PMID 31717443
